Psammomys obesus: curated Gene Ontology annotations
Source: UniProt-GOA
Evidence codes: IEP expression pattern; IMP mutant phenotype; ISS sequence or structural similarity

N-terminal protein amino acid acetylation (biological process, GO:0006474)
- AANAT (Serotonin N-acetyltransferase): involved in, ISS

cellular response to cAMP (biological process, GO:0071320)
- AANAT: involved in, ISS

circadian rhythm (biological process, GO:0007623)
- AANAT: involved in, ISS

energy homeostasis (biological process, GO:0097009)
- SGIP1 (SH3-containing GRB2-like protein 3-interacting protein 1): involved in, IMP PMID:15919751

melatonin biosynthetic process (biological process, GO:0030187)
- AANAT: involved in, ISS

positive regulation of feeding behavior (biological process, GO:2000253)
- SGIP1: involved in, IMP PMID:15919751

positive regulation of receptor-mediated endocytosis (biological process, GO:0048260)
- SGIP1: involved in, ISS

response to dietary excess (biological process, GO:0002021)
- SGIP1: involved in, IMP PMID:15919751

response to starvation (biological process, GO:0042594)
- SGIP1: involved in, IEP PMID:15919751

AP-2 adaptor complex (cellular component, GO:0030122)
- SGIP1: part of, ISS

clathrin-coated vesicle (cellular component, GO:0030136)
- SGIP1: located in, ISS

cytoplasm (cellular component, GO:0005737)
- SGIP1: located in, ISS
- UBL5 (Ubiquitin-like protein 5): located in, ISS

nucleus (cellular component, GO:0005634)
- UBL5: located in, ISS

perinuclear region of cytoplasm (cellular component, GO:0048471)
- AANAT: located in, ISS

plasma membrane (cellular component, GO:0005886)
- SGIP1: located in, ISS

aralkylamine N-acetyltransferase activity (molecular function, GO:0004059)
- AANAT: enables, ISS

microtubule binding (molecular function, GO:0008017)
- SGIP1: enables, ISS

phospholipid binding (molecular function, GO:0005543)
- SGIP1: enables, ISS
